Organism: Homo sapiens
Source: miEAA, miRWalk GO mature

microRNAs (50):
hsa-let-7a-5p, hsa-miR-1-3p, hsa-miR-103a-3p, hsa-miR-122-5p, hsa-miR-125b-5p, hsa-miR-136-5p, hsa-miR-143-3p, hsa-miR-148a-3p, hsa-miR-148b-3p, hsa-miR-153-3p, hsa-miR-15a-5p, hsa-miR-15b-5p, hsa-miR-16-5p, hsa-miR-17-3p, hsa-miR-17-5p, hsa-miR-181a-5p, hsa-miR-181b-5p, hsa-miR-181c-5p, hsa-miR-181d-5p, hsa-miR-182-5p, hsa-miR-192-5p, hsa-miR-195-5p, hsa-miR-196b-5p, hsa-miR-200b-3p, hsa-miR-200c-3p,
hsa-miR-204-5p, hsa-miR-20a-5p, hsa-miR-21-5p, hsa-miR-215-5p, hsa-miR-24-2-5p, hsa-miR-296-5p, hsa-miR-29a-3p, hsa-miR-29b-3p, hsa-miR-29c-3p, hsa-miR-30a-5p, hsa-miR-335-5p, hsa-miR-34a-5p, hsa-miR-34b-3p, hsa-miR-34b-5p, hsa-miR-34c-5p, hsa-miR-365a-3p, hsa-miR-375-3p, hsa-miR-429, hsa-miR-449a, hsa-miR-451a, hsa-miR-504-5p, hsa-miR-630, hsa-miR-7-5p, hsa-miR-96-5p, hsa-miR-98-5p

microRNA set: GO0015267 channel activity
